# Cxxc1 (CXXC finger protein 1)

Organism: Mus musculus
Source: DoRothEA, low-confidence levels D and E
Confidence scale: A (highest, curated) to E (lowest, predicted from motifs or co-expression)

Confidence E, positive mode of regulation (904):
0610030E20Rik, 1700030K09Rik, 1700102P08Rik, 1810009A15Rik, 2310011J03Rik, 2310033P09Rik, 2310061I04Rik, 3110040N11Rik, 4931414P19Rik, 6820408C15Rik, A1bg, A430005L14Rik, Aaas, Aars2, Abcb6, Abcb8, Abcc10, Abcd4, Abcf3, Abhd16a, Abhd17a, Abtb1, Acad10, Acad12, Acad8,
Acap3, Acbd4, Acd, Acin1, Acot8, Acsf3, Actr5, Acy1, Adck5, Agap3, Ager, Akap8l, Akt2, Aldh16a1, Alkbh6, Amdhd2, Ampd2, Amt, Anapc2, Anapc4, Anapc5, Ankle1, Ankmy1, Ankrd13d, Ankrd16,
Ankrd54, Anks3, Anks6, Ankzf1, Ano8, Antkmt, Anxa7, Ap1g2, Ap2a2, Ap4b1, Ap4m1, Apba3, Apbb3, Arap1, Arfgap1, Arfip2, Arhgef1, Arhgef19, Arid3b, Arl16, Arl6ip4, Armc7, Arrdc1, Arvcf, Asb6,
Asic3, Asprv1, Aspscr1, Atf6b, Atg16l2, Atg4b, Atp13a1, Atxn2l, Atxn7l2, Aup1, Axin1, B020011L13Rik, B3gat3, B4galt7, Babam1, Bacc1, Banp, Bax, Bcl2l12, Bcs1l, Bglap, Bglap2, Bglap3, Bicra, Bivm,
Borcs6, Borcs8, Brat1, Brd8, Brd8dc, Brf1, Bricd5, Bscl2, Btbd2, Bud13, C2cd2l, Cabin1, Cactin, Cad, Capn10, Capn15, Card19, Card9, Cars2, Catsperg1, Catsperg2, Catsperh, Cc2d1a, Ccdc116, Ccdc12,
Ccdc120, Ccdc137, Ccdc154, Ccdc157, Ccdc159, Ccdc17, Ccdc22, Ccdc24, Ccdc61, Ccdc78, Ccdc88b, Ccdc97, Cchcr1, Ccnl2, Ccs, Cdan1, Cdc25b, Cdk10, Cdk11b, Cdk20, Cdk5rap1, Cdk5rap3, Cdk9, Cdkn1a, Cenpt,
Cep131, Cep164, Cep250, Cep89, Cfap298, Cfap410, Chkb, Chtf18, Chtop, Ciao3, Ciz1, Clasrp, Clcn2, Clcn6, Clcn7, Cldn15, Clk2, Clk3, Cln3, Cltc, Cmtr1, Cnot3, Cnpy2, Cntrob, Coasy,
Cog7, Commd3, Commd4, Cops7b, Coq4, Coq8b, Cox19, Cpap, Cpne1, Cpsf1, Cpsf7, Cpt1b, Cramp1, Creb3l4, Crocc, Crtc1, Crtc2, Crygs, Csad, Csk, Csnk1a1, Csnk2b, Ctbp1, Ctc1, Ctnna1,
Ctu2, Cul9, Cuzd1, Cwc25, Cyhr1, Cyth2, D2hgdh, Daglb, Dalrd3, Daxx, Dazap1, Dcaf15, Dcst1, Dcst2, Ddrgk1, Ddx11, Ddx23, Ddx41, Ddx51, Ddx55, Ddx56, Deaf1, Dedd2, Def8, Dennd4b,
Dennd6b, Dffb, Dgat1, Dgcr8, Dgkq, Dgkz, Dhps, Dhx16, Dhx34, Dld, Dmap1, Dmpk, Dnajc17, Dnajc4, Dnajc9, Dnal4, Dnase1, Dnase1l2, Dpf2, Dph1, Dph7, Dpp7, Drc3, Drg2, Dtx2,
Dtx3, Dusp28, Dvl1, Dvl2, Dxo, E4f1, Echdc2, Edf1, Eed, Egfl8, Egln2, Ehmt2, Eif2b1, Eif2b4, Eif2b5, Elmo3, Elmod3, Elof1, Emc9, Eme2, Endov, Engase, Enkd1, Eno3, Entr1,
Eps15l1, Ercc2, Ercc3, Ercc5, Exosc1, Exosc8, Faap100, Fam193a, Fam193b, Fam229a, Fam3a, Fam98c, Fancg, Fastk, Fbf1, Fbrs, Fbxl19, Fbxl6, Fbxl8, Fbxo46, Fchsd1, Fcsk, Fdx2, Fhip1b, Fhip2b,
Fhod1, Fitm1, Flad1, Fzr1, G3bp2, Gak, Galns, Galt, Gatd1, Gba2, Gdi1, Gdpd3, Gfer, Gga1, Gga3, Ggt7, Ghdc, Gigyf1, Gmppa, Gnrh1, Gpatch1, Gphr, Gpr108, Gpr35, Gps1,
Gps2, Grcc10, Grin3b, Gripap1, Grk2, Gtf3c1, Gtf3c5, Gtpbp3, Gtpbp6, Gusb, Hacl2, Haghl, Hars2, Haus5, Haus8, Hcn3, Hdac1, Hdac10, Hdac3, Hdac6, Hdhd5, Hexd, Hgs, Hinfp, Hmg20b,
Hps1, Hras, Hsd17b1, Hsf1, Hsf4, Hyal1, Hypk, Idh3b, Idua, Iffo1, Ift122, Ift140, Ift20, Ighmbp2, Igsf8, Ikbkb, Ilkap, Ing5, Ino80b, Ino80e, Inpp5e, Ints1, Ints11, Ints15, Ints4,
Ip6k2, Irf3, Irf4, Irf9, Isy1, Itfg1, Itgae, Itgb1, Izumo4, Kat2a, Kat8, Kcnip2, Kctd13, Kdm8, Kifc2, Klc1, Klc4, Klhdc4, Kmt2b, Kmt5c, Kri1, Krtcap2, Krtcap3, Kxd1, L3mbtl1,
L3mbtl2, Lamp2, Lamtor4, Laptm4a, Las1l, Lat, Lcat, Ldlrap1, Leap2, Lemd2, Lime1, Lin7b, Llgl2, Lmf2, Lmntd2, Lrrc14, Lrrc45, Lrrc56, Lrrc75b, Lrsam1, LTO1, Luc7l, Lyg1, Lztr1, Madd,
Maea, Man1b1, Map2k2, Map2k7, Map3k10, Map3k12, Map4k2, Mapk8ip3, Mapkbp1, Mapre1, Marchf9, Mau2, Mbd1, Mbd6, Mcm7, Mcoln1, Mcrip1, Mcrs1, Med15, Med24, Mef2b, Men1, Mettl17, Mettl25b, Mettl26,
Mettl3, Mfsd12, Mib2, Miga2, Miip, Mink1, Mitd1, Mknk1, Mks1, Mllt6, Mms19, Mob2, Mogs, Mrgbp, Mri1, Mrnip, Mroh1, Mrpl38, Mrpl43, Mrpl46, Mrpl53, Msantd2, Mta1, Mtg1, Mtg2,
Mthfsd, Mtpn, Mtrf1, Mus81, Mutyh, Mvb12a, Myh7b, Mypop, Mzf1, Naa10, Nadsyn1, Nagk, Nagpa, Narf, Nat9, Naxd, Nbeal2, Ncaph2, Ndor1, Ndufa13, Ndufa3, Ndufv1, Neil1, Nek8, Nelfa,
Nelfb, Nelfcd, Neurl4, Nfatc2ip, Nfatc4, Nfrkb, Nfyc, Nisch, Nlrp1a, Nlrp1b, Nme3, Nol12, Nosip, Npdc1, Nphp4, Nprl2, Nprl3, Nr1h3, Nr2c2ap, Nrbp1, Nsun5, Nt5c, Nubp2, Nudt17, Nxf1,
Odad1, Ogg1, Osbpl7, Osgep, Otud5, Oxld1, P3h1, P4htm, Pabpc1l, Pacs2, Pam16, Pan2, Pank4, Parp10, Parp6, Pask, Paxx, Pbx2, Pced1a, Pcgf1, Pcsk4, Pelp1, Pet100, Pex6, Phf1,
Phka2, Phkg2, Phrf1, Phykpl, Pias3, Pias4, Pick1, Pidd1, Pih1d1, Pip4p1, Pip5kl1, Pla2g4b, Pla2g6, Plcg1, Plekhn1, Plppr2, Plxna3, Pnkp, Pofut2, Pold1, Poldip3, Pole, Poll, Polm, Polr2h,
Polrmt, Pomt1, Pop5, Pou6f1, Ppfia3, Ppox, Ppp1r12c, Ppp1r16a, Ppp1r35, Ppp1r37, Ppp2ca, Ppp2r2d, Ppp2r3d, Ppp6r2, Ppt2, Pqbp1, Prdm15, Preb, Prkcsh, Prkrip1, Proca1, Prpf31, Prpf39, Prpf40b, Prr14,
Prss53, Psmg3, Pspn, Ptcd1, Ptch2, Ptdss2, Ptov1, Ptpn18, Ptpn23, Pycr2, Qpctl, Qsox2, Qtrt1, Rab24, Rab40c, Rab4b, Rabep2, Rabggta, Rabl2, Rabl6, Rad9a, Ranbp10, Ranbp3, Rassf7, Rbck1,
Rbm10, Rbm22, Rbm4b, Rbm6, Rce1, Recql4, Recql5, Reep4, Rell2, Rer1, Retreg3, Rex1bd, Rfng, Rfx1, Rfxank, Rgl2, Rgs12, Rgs14, Rhot2, Rhpn1, Ring1, Rnase10, Rnaseh2c, Rnf166, Rnf215,
Rnf220, Rp9, Rpl18, Rpp21, Rps15, Rps19bp1, Rps6kb2, Rpusd3, Rsad1, Rufy1, Rxrb, Safb, Safb2, Samd10, Sap30bp, Sat2, Saxo4, Scly, Scnm1, Scrib, Scrn2, Scx, Sdr39u1, Sec31b, Setd4,
Sf3a2, Sfi1, Sgf29, Sgsm2, Sgsm3, Sh2b1, Sh3glb2, Sharpin, Shfl, Sigirr, Sirt6, Sirt7, Skic2, Slc12a9, Slc25a14, Slc25a28, Slc26a11, Slc26a6, Slc27a1, Slc27a5, Slc35e2, Slc35h1, Slc49a4, Slc5a6, Slc66a1,
Slc68a1, Slc75a1, Slc8b1, Slx4, Smg9, Smpd2, Smpd3, Smpd4, Snapc2, Snapc4, Snrnp70, Snrpa, Snx15, Spata33, Specc1l, Spin2d, Spin2e, Spin2f, Spin2g, Spire2, Spout1, Sppl2b, Sprn, Spsb3, Srrt,
Ss18l1, Ssh3, Ssty1, Ssty2, Stard3, Stat2, Stat6, Stk11, Stk11ip, Stk25, Stk36, Strip1, Stx1a, Stx4a, Stx5a, Sugp1, Sult5a1, Supt5, Sympk, Syne4, Syvn1, Tab1, Taf1c, Taf4, Taok2,
Tarbp2, Tatdn2, Taz, Tbc1d10a, Tbc1d17, Tbx6, Tcea2, Tcf3, Tecpr1, Tektip1, Telo2, Ten1, Tepsin, Tfap2e, Tfap4, Thap3, Thap7, Tial1, Timm44, Tjap1, Tm9sf2, Tmco6, Tmed7, Tmem161a, Tmem175,
Tmem216, Tmem222, Tmem234, Tmem39b, Tmem79, Tmem86b, Tmem94, Tmub2, Tnfrsf14, Tnk2, Tonsl, Tor2a, Tpra1, Tprn, Tra2a, Trabd, Tradd, Traf2, Trappc2l, Trim11, Trim27, Trim28, Trim3, Trim41, Trim65,
Trim7, Trmt1, Trmt112, Trmt2a, Trmu, Trnau1ap, Trp53i13, Trpt1, Tsc1, Tsc2, Tsc22d4, Tsen54, Tsnaxip1, Ttc21a, Ttc7, Tubg2, Tubgcp2, Tubgcp6, Tut1, Tyk2, Tysnd1, U2af1l4, U2af2, Uap1l1, Ubap1l,
Ube2o, Ubxn11, Uckl1, Ucp3, Ulk3, Unc119, Unk, Usf1, Usf2, Usp20, Usp21, Usp40, Vars2, Vill, Vps16, Vps28, Vps72, Vps9d1, Vrk3, Washc1, Wbp1, Wdr13, Wdr24, Wdr59, Wdr6,
Wdr83, Wdr83os, Wdr90, Wrap53, Wrap73, Xab2, Xkr8, Xrcc1, Xrcc3, Xylt2, Yjefn3, Yju2b, Ywhaq, Zbtb17, Zbtb48, Zbtb49, Zc3h18, Zcchc8, Zcwpw1, Zdhhc18, Zdhhc8, Zfand2b, Zfp13, Zfp141, Zfp169,
Zfp202, Zfp212, Zfp263, Zfp276, Zfp282, Zfp296, Zfp316, Zfp335, Zfp341, Zfp346, Zfp386, Zfp414, Zfp444, Zfp446, Zfp511, Zfp523, Zfp653, Zfp688, Zfp692, Zfp719, Zfyve19, Zfyve27, Zglp1, Zgpat, Zmiz2,
Zmynd10, Zmynd19, Zswim7, Zswim8
